# Serine biosynthesis

Organism: Homo sapiens
Source: miEAA, miRPathDB Reactome mature

microRNAs (2):
hsa-miR-296-3p, hsa-miR-145-5p
